Organism: Homo sapiens
Source: ChEA3, Enrichr query co-occurrence library
Content: the 300 genes that most often appear with the factor in gene lists submitted for enrichment analysis

Co-occurring genes (299):
NCOA3, BHLHE40, HOOK2, EGR1, JUN, MYC, LRIG1, PDPK1, AURKB, FOS, ATF3, COLEC11, PITRM1, HOOK1, FEM1C, POLR1B, ARID5B, HIF1A, SGK1, SOX4, BCL6, EFNA2, CITED2, CDKN1A, INSIG1,
KLF4, PRNP, TRAF3, ID2, HSPH1, FANCA, HSP90AA1, ARRDC3, DLEC1, DDR2, EPRS1, HECA, CELSR1, DDIT4, DUSP12, GNPDA1, BCLAF1, KLF10, PIK3R1, CTDSP2, GADD45A, SIRT1, PIGU, DUSP6, PXDN,
HNRNPU, OSER1, IVNS1ABP, SERPINB8, FZD9, HMGCR, SLC38A2, NRIP1, ZEB1, NR1D2, KLF6, NFIL3, PKN1, JUNB, CISD2, MEF2C, MATR3, DPYSL2, NAMPT, DNAJA1, POLR1G, BTG2, DMTF1, HMGB2, IDI1,
NR3C1, ETS1, HSPA8, NR4A2, CHEK2, SMIM29, ASNS, STAT1, TINAGL1, NFE2L2, MEF2A, FOXN2, ID3, WEE1, PRPF38B, KLHL24, TFRC, VEGFA, DNPEP, RGS2, GJA1, PTBP2, MYB, VIM, PTP4A3,
TXNIP, ZFP36L1, RBPJ, CEBPB, MCM6, TOP2A, LGALSL, JARID2, FOXO1, NR2F2, MARCKS, MRTFA, VSIG2, IRF1, SLC39A10, ZEB2, TCF12, PCDHB16, TCF7L2, SATB1, EZH2, XPO1, MYCBP2, PLK2, CREB1,
HHAT, NFYB, OXR1, CHD7, CCND2, RORA, FOXO3, GTPBP4, NAP1L1, ITM2C, MEIS2, NFIB, CCNG1, CCN2, XBP1P1, TGIF1, GADD45B, B3GNT2, CKS2, KHSRP, SMC2, MAP1B, CXCR4, CAMK2D, PKIA,
PTP4A1, IGFBP5, MAFB, SP4, NR5A1, PSIP1, MSMO1, SMAD3, SP3, TIPARP, EGR2, NFKBIA, RRM2, PFKFB3, RND3, ENC1, CHD6, MELTF, STMN1, HDAC2, BTG1, KLF9, THBS1, CDK1, HSPA4,
DHX15, TOB1, BRIP1, LONP1, ZNF292, HSPD1, TSC22D2, NR4A1, CACYBP, CKAP2, POLR2D, SERPINE2, JAG1, CHORDC1, ATP1B1, CCND1, PSAT1, NFAT5, IRS2, MEIS1, VCAN, SRCAP, MTF2, SOX11, TOP2B,
SLC2A1, NOP58, HLTF, LEF1, TSC22D3, POPDC1, AHI1, ALCAM, KLF12, PBX1, BARD1, MAPK8, NFIA, ABCA1, CAND1, SOX9, AHR, E2F3, ID1, FOSL2, AMD1, PHLDA1, KPNA2, HMGCS1, FOSB,
PDCD4, FXR1, SOCS2, SLC4A7, SLC7A11, ETV1, SQLE, SLC38A1, CSRP2, DDIT3, ETS2, IER3, PLPPR3, CCN1, REV3L, RHOB, MSH6, ANXA1, EPHA4, BCL11A, RBM26, TRIB1, FKBP5, MKI67, AZIN1,
LMNB1, SERINC1, FOXC1, BACH2, WSB1, TSC22D1, RUNX1, OGT, PRDM1, NR2F1, MBNL2, SMC3, ASF1A, CD44, MRPS7, TLE4, FOXP1, GATD3, MYBL1, NABP1, PTGS2, MITF, HSP90AB1, KIFAP3, ZBTB10,
BMAL1, AKAP12, IFRD1, TTC3, CREM, DST, CXCL10, TEAD1, DNAJB1, TNFAIP3, HBP1, MAFF, BCL2, GLS2, HSPA5, SLC25A36, PGF, YPEL5, MBNL1, CEBPG, FADS1, IL6ST, SOAT2, CHD1

Transcription factor: HSF2 (heat shock transcription factor 2)
